microRNA set: GO0002526 acute inflammatory response
Species: Mus musculus
Database: miEAA, miRWalk GO mature

microRNAs (4):
- mmu-let-7b-5p
- mmu-miR-124-3p
- mmu-miR-7b-5p
- mmu-miR-9-5p
